Transcription factor: SRY (sex determining region Y)
Species: Homo sapiens
Database: DoRothEA, low-confidence levels D and E
Confidence scale: A (highest, curated) to E (lowest, predicted from motifs or co-expression)

Confidence E, positive mode of regulation (657):
ABCA10, ABCA13, ABHD17A, ABLIM2, ACAA2, ACACA, ACE2, ACO1, ACOT7, ACSM2A, ACSM4, ACTR10, ACVR1B, ADAM15, ADAM33, ADAP1, ADCY10, ADD1, ADGRA3, AFDN, AJUBA, ALKBH7, ALLC, ALOXE3, ALPK1,
ANGPTL4, ANKFN1, ANKRD13A, ANKRD28, ANXA10, ANXA11, AOX1, AP1G2, AP1S2, APOBEC1, ARHGAP28, ARHGDIB, ARHGEF10, ARL13A, ARL5C, ARL8B, ARSD, ARSF, ARSL, ASB12, ASPA, ATCAY, ATF7IP2, ATL3, ATP6V0E2,
ATP6V1A, ATP6V1E1, ATP7A, ATP8B4, B4GALT3, BANK1, BAZ2B, BCOR, BET1L, BICDL2, BIRC2, BIVM, BIVM-ERCC5, BMP2, BNIP3L, BORCS6, BRD8, BRSK2, BRWD1, BRWD3, BTNL8, C10orf120, C12orf57, C19orf25, C19orf53,
C1R, C1S, C6orf132, CACNA2D3, CACTIN, CAMSAP3, CAPN2, CAPN7, CARD18, CARD6, CBX5, CC2D2A, CCDC126, CCDC154, CCDC178, CCDC57, CCDC77, CCDC88A, CCND2, CCNYL1, CCR3, CD44, CD70, CDC23, CDC25B,
CDK11A, CDK4, CDKL5, CDYL, CENPI, CEP83, CFAP65, CHD1, CHD3, CHI3L2, CHL1, CHML, CIMIP6, CIP2A, CKB, CLASP2, CLDN6, CLEC4C, CLEC4G, CLEC6A, CLUL1, CNN2, COPS7A, CORO1B, COX19,
COX6B2, CRACR2A, CRADD, CRB3, CRLF2, CSF2RA, CSMD1, CSNK1G1, CTBP1, CTBP2, CTH, CTNNBL1, CUL2, CYP2C19, CYP2C8, CYP46A1, DAGLB, DCBLD1, DCHS2, DCP1B, DDX52, DECR2, DEFB113, DFFB, DIP2C,
DLGAP1, DLL3, DMD, DNAAF5, DNAI7, DNHD1, DNMT3B, DOCK10, DOCK9, DPH1, DSP, DSTN, DVL2, DYNC1LI1, DYRK4, ECI2, ECM2, EGLN1, EIF2AK1, EIF3F, ELOA3DP, ELOA3P, EMC1, EML4, EN2,
ENAH, ENOSF1, ENPP1, ENPP2, ENPP3, EPB41, EPB41L2, EPB41L3, EPG5, ERC1, ERLN, ERVW-1, ESRRG, ETS1, ETV2, EXOSC2, FAAP24, FAM114A1, FAM217A, FAM47A, FAM53B, FAU, FBXO43, FEM1A, FEN1,
FERMT1, FGF11, FHAD1, FHL2, FKBP15, FOXP1, FOXP2, FOXRED1, FRAT1, FRAT2, FRMD3, FSCN1, FUZ, FZR1, G3BP2, GATA3, GATD3, GBE1, GCNT2, GCOM1, GGCT, GLIS3, GLTPD2, GLUD2, GLYATL2,
GNG7, GP1BA, GPCPD1, GPR158, GPR65, GPS2, GRAMD1A, GRID2IP, GSPT1, GYPC, HADH, HAS3, HAUS6, HBG2, HBQ1, HDAC8, HEMK1, HEPH, HERC4, HERC5, HMBOX1, HMCN1, HMG20B, HNRNPA1, HNRNPM,
HRAS, HSF2, HUS1, IDI1, IFNAR1, IFT122, IFT38, IGFALS, IL12RB2, IL23R, IL31RA, IL6ST, IMMT, IRF4, IRX2, ITGA2B, ITIH5, ITSN1, JRKL, KANK3, KAT14, KCNAB2, KCND2, KDELR2, KDM4B,
KIAA0753, KIF24, KIFBP, KLF6, KLHDC9, KLHL12, KLHL20, KLHL21, KLHL41, KNG1, KRT37, KRTAP1-5, KRTAP13-2, KRTAP4-7, KRTAP4-9, KRTAP5-2, L3MBTL4, LARGE1, LARP4, LARP7, LCP1, LEMD2, LETM1, LIG1, LIPI,
LMBR1, LMF1, LPAR5, LRRC36, LRRC56, LRRC8E, LRTOMT, LYAR, MACF1, MAFK, MAP1B, MAP3K14, MAP7D2, MAPK8, MARCHF10, MCEE, MCF2L, MCTS1, ME3, MED16, MEIOB, MFF, MIOS, MLH3, MMP26,
MMS22L, MOB3A, MRPL49, MSH4, MSRB1, MTAP, MUC4, MXRA8, MYH14, MYL5, MYO15A, MYO1F, MYOF, NAA50, NAA60, NADK, NBPF4, NBPF6, NCBP3, NCKAP5, NCLN, NCSTN, NDUFAF8, NDUFB4, NELFA,
NET1, NEURL4, NF1, NFKBIB, NLGN2, NLGN4X, NLGN4Y, NME4, NMRAL1, NMT2, NOP14, NOP2, NOP56, NOSTRIN, NRG4, NRTN, NSD2, NTF3, NUBP2, NUDT1, NUP88, NUP93, NXF2, NXF2B, NXPH1,
OCLN, OCRL, OR10A4, OR10A7, OR13C3, OR1J1, OR2C1, OR3A1, OR3A2, OR4E2, OR4F16, OR4F21, OR51B6, OR51D1, OR51G2, OR52I1, OR52K1, OR52K2, OR52N1, OR52R1, OR56B4, OR5K2, OSBPL5, P2RX2, P2RX5,
P2RY8, P4HA3, PAFAH1B1, PAK3, PCDH17, PCDHA11, PCNX4, PDCD1LG2, PDE4D, PDE6H, PDPK1, PDPR, PDZD2, PEX12, PFKP, PHB1, PHF8, PHRF1, PITPNA, PLD5, PLEKHG5, PLGRKT, POLR3C, POLRMT, POSTN,
PPA1, PPP2R3A, PQBP1, PRG4, PRKACB, PRKCH, PRKCQ, PRODH, PROM1, PROS1, PRP4K, PRPF39, PRPF8, PRSS33, PRSS37, PRTN3, PSKH1, PSMB6, PSME4, PSMF1, PSMG3, PTK2, PTPN12, PXDNL, RAB11FIP3,
RABEPK, RAC1, RAD23B, RAD51AP1, RAD52, RAET1L, RAF1, RAI14, RANBP3, RAPGEF5, RASAL2, RASSF2, RAX2, RBM19, RBM39, RBM47, RBPMS, REPS2, RERE, RESF1, REXO1, RFC4, RFESD, RFLNB, RFTN1,
RGPD8, RGS12, RGS7, RIC8A, RLN1, RNF115, RNF144A, ROGDI, RORB, RPAIN, RPL3L, RPS4Y1, RSPH10B, RTTN, RUNX1T1, SAT2, SAXO5, SCMH1, SCNN1A, SCRG1, SDCBP2, SDF2, SDF4, SDHA, SEC23A,
SELPLG, SEMA3D, SEMA4B, SEMA5B, SERPINB6, SERPINB9, SFMBT1, SH3BP2, SH3YL1, SHLD1, SHOC2, SHOX, SIGLECL1, SIK3, SKAP2, SLC1A5, SLC24A2, SLC25A30, SLC28A3, SLC2A14, SLC35F4, SLC38A4, SLC45A1, SLC47A1, SLC52A1,
SLC52A3, SLC5A8, SLC60A1, SLC67A2, SLC6A2, SLC7A2, SLC7A8, SMARCA2, SMCHD1, SMOX, SNRNP48, SNX24, SNX4, SOX9, SPAG16, SPART, SPECC1, SPIDR, SPIN4, SPSB3, SPTLC1, SRPX2, SRR, SSB, STK25,
STS, SUGCT, SULT6B1, SUMF1, SUN1, SUPT20H, SUPV3L1, SVIL, SYNE2, SYNJ1, TADA2A, TASOR2, TBC1D24, TBCK, TCF15, TCF3, TEKTIP1, TENM4, TEPSIN, TET1, TEX9, TGIF1, TH, THAP3, THOC1,
THOP1, TIMM17B, TJP3, TLE6, TMC2, TMEM100, TMEM102, TMEM114, TMEM63C, TMEM88, TMIGD1, TNFRSF11B, TNFRSF1A, TNFSF14, TNRC18, TNRC6A, TNRC6B, TNRC6C, TOM1L1, TOR2A, TPD52, TRAF1, TRAF3IP3, TRAPPC12, TRAPPC5,
TRIB3, TRIM68, TRIQK, TRMT44, TRNT1, TRPV3, TSPAN33, TSPAN9, TUBGCP3, TUSC2, TXNL4B, UBA7, UBE2N, UBN1, UBQLNL, UBXN6, UBXN8, UCMA, UCN3, UGGT2, UHRF2, USP11, USP20, USP30, USP44,
USP7, UTS2, VAV1, VN1R2, VPS13D, VWA3A, WDHD1, WDPCP, WDR5, WDR81, WDR89, WDR90, WIPI2, WRAP53, XRRA1, ZBED5, ZDHHC11, ZMYND11, ZMYND8, ZNF100, ZNF141, ZNF311, ZNF331, ZNF45, ZNF529,
ZNF555, ZNF594, ZNF705D, ZNF839, ZNG1A, ZNRF3, ZZEF1
